Organism: Macaca mulatta
Source: Gene Ontology annotations
Aspect: biological process
Evidence codes: IBA biological aspect of ancestor; IEA electronic annotation

Genes annotated directly (3):
- EIF2AK3 (eukaryotic translation initiation factor 2 alpha kinase 3): involved in, IEA
- ERP29 (endoplasmic reticulum protein 29): involved in, IBA
- HERPUD1 (homocysteine inducible ER protein with ubiquitin like domain 1): involved in, IEA

Further genes annotated to more specific terms (18):
- BCL2L1 (BCL2 like 1)
- BOK (BCL2 family apoptosis regulator BOK)
- CREB3 (cAMP responsive element binding protein 3)
- DDIT3 (DNA damage inducible transcript 3)
- HYOU1 (hypoxia up-regulated 1)
- LRRK2 (leucine rich repeat kinase 2)
- NCK1 (NCK adaptor protein 1)
- NCK2 (NCK adaptor protein 2)
- OPA1 (OPA1 mitochondrial dynamin like GTPase)
- PARK7 (Parkinsonism associated deglycase)
- PRKN (parkin RBR E3 ubiquitin protein ligase)
- PTPN1 (protein tyrosine phosphatase non-receptor type 1)
- RNF183 (ring finger protein 183)
- SIRT1 (sirtuin 1)
- SYVN1 (synoviolin 1)
- TMBIM6 (transmembrane BAX inhibitor motif containing 6)
- WFS1 (wolframin ER transmembrane glycoprotein)
- XBP1 (X-box binding protein 1)

GO term: regulation of endoplasmic reticulum stress-induced intrinsic apoptotic signaling pathway
Any process that modulates the frequency, rate or extent of an endoplasmic reticulum stress-induced intrinsic apoptotic signaling pathway.
Identifier: GO:1902235
Synonyms: regulation of apoptosis in response to ER stress; regulation of apoptosis triggered by ER stress; regulation of endoplasmic reticulum stress-induced apoptosis; regulation of ER stress-induced apoptosis; regulation of intrinsic apoptotic signaling pathway in response to endoplasmic reticulum stress; regulation of intrinsic apoptotic signaling pathway induced by endoplasmic reticulum stress
Parent terms: is a regulation of response to endoplasmic reticulum stress; is a regulation of intrinsic apoptotic signaling pathway
Regulates: regulates intrinsic apoptotic signaling pathway in response to endoplasmic reticulum stress
Child terms with annotated genes: negative regulation of endoplasmic reticulum stress-induced intrinsic apoptotic signaling pathway (13); positive regulation of endoplasmic reticulum stress-induced intrinsic apoptotic signaling pathway (6); regulation of endoplasmic reticulum stress-induced neuron intrinsic apoptotic signaling pathway (2)
